# dental fluorosis

Organism: Homo sapiens
Source: Alliance of Genome Resources disease annotations
Evidence codes: IEA electronic annotation

A tooth disease characterized by enamel discoloration resulting from excess fluoride ingestion during tooth formation.

Associated genes (4):
- CLCN3 (Cl-/H+ antiporter 3): implicated via orthology, IEA based on clcn3 (Dre)
- DNM1L (dynamin 1L): marker via orthology, IEA based on Dnm1l (Rno)
- FIS1 (fission, mitochondrial 1): marker via orthology, IEA based on Fis1 (Rno)
- MFN1 (mitofusin 1): marker via orthology, IEA based on Mfn1 (Rno)

Identifier: DOID:13711
Synonyms: Dental Fluoroses; intrinsic enamel discolouration of fluorosis; Mottled Enamel; Mottled Enamels; mottled teeth; mottling of enamel
Parent terms: is a tooth disease
